# Mtec(iv), Thymus

Organism: Homo sapiens
Source: singleCellBase
Tissue: Thymus

Markers, PMID 32079746 (20):
- AKR1B1 (aldo-keto reductase family 1 member B)
- ANXA1 (annexin A1)
- ANXA4 (annexin A4)
- BMX (BMX non-receptor tyrosine kinase)
- CLDN4 (claudin 4)
- EPCAM (epithelial cell adhesion molecule)
- FAM3B (FAM3 metabolism regulating signaling molecule B)
- FOXI1 (forkhead box I1)
- HEPACAM2 (HEPACAM family member 2)
- IFI27 (interferon alpha inducible protein 27)
- IRAG2 (inositol 1,4,5-triphosphate receptor associated 2)
- KRT18 (keratin 18)
- KRT8 (keratin 8)
- MGST1 (microsomal glutathione S-transferase 1)
- PBXIP1 (PBX homeobox interacting protein 1)
- POU2AF2 (POU class 2 homeobox associating factor 2)
- POU2AF3 (POU class 2 homeobox associating factor 3)
- RASSF6 (Ras association domain family member 6)
- TPM1 (tropomyosin 1)
- TRPM4 (transient receptor potential cation channel subfamily M member 4)

Papers: A cell atlas of Human thymic development defines T cell repertoire formation
